# initiator methionyl aminopeptidase activity

Organism: Aspergillus nidulans FGSC A4
Source: Gene Ontology annotations
Aspect: molecular function
Evidence codes: IEA electronic annotation

Catalysis of the release of N-terminal initiator methionine from peptides.

Genes annotated directly: enables, IEA (4):
- AN0369
- AN4404
- ANIA_05199 (methionine aminopeptidase MAP1)
- fpaI (putative methionine aminopeptidase, type I)

Identifier: GO:0004239
Parent terms: is a aminopeptidase activity
